GO term: mRNA regulatory element binding translation repressor activity
Species: Drosophila melanogaster
Database: Gene Ontology annotations
Description: Antagonizes the ribosome-mediated translation of mRNA into a polypeptide via direct binding (through a selective and non-covalent interaction) to nucleic acid.
Identifier: GO:0000900
Synonyms: translation repressor activity, mRNA regulatory element binding
Parent terms: is a translation repressor activity
Aspect: molecular function
Evidence codes: IBA biological aspect of ancestor; IDA direct assay; IEA electronic annotation; IMP mutant phenotype; NAS non-traceable author statement; TAS traceable author statement

Genes annotated directly (16):
- bgcn (benign gonial cell neoplasm): enables, IDA PMID:19556547
- pum (pumilio): enables, TAS PMID:12414187; IDA (part of negative regulation of epidermal growth factor receptor signaling pathway) PMID:22514614
- smg (smaug): enables, TAS PMID:12414187
- PAN2 (Poly(A)-binding protein-dependent poly(A) ribonuclease 2): enables, IMP PMID:31114929
- Fmr1 (Fragile X messenger ribonucleoprotein 1): enables, IDA (has input orb; has input chic) PMID:34531401
- Sxl (Sex lethal): enables, IDA (has input msl-2) PMID:10545124; TAS PMID:12414187; IDA (has input msl-2) PMID:12769862; IDA (has input msl-2) PMID:16452508; 5 more
- Unr (Upstream of N-ras): enables, IDA (has input msl-2) PMID:16452508; IDA (has input msl-2) PMID:16452509; IDA (has input msl-2) PMID:18203923; IDA (has input msl-2) PMID:19941818; 1 more
- orb2 (orb2): enables, IDA PMID:20547833; IMP PMID:26638074; IDA (part of maternal-to-zygotic transition of gene expression) PMID:41206465; IBA
- me31B (maternal expression at 31B): enables, IMP PMID:31114929
- elav (embryonic lethal abnormal vision): enables, NAS PMID:10893231
- msi (musashi): enables, TAS PMID:15018932
- Paip2 (polyA-binding protein interacting protein 2): enables, IEA
- bam (bag of marbles): enables, IDA PMID:19556547
- eIF4EHP (eukaryotic translation initiation factor 4E homologous protein): enables, IMP PMID:31114929
- Gyf (Gigyf): enables, IMP PMID:31114929; IBA
- heph (hephaestus): enables, IMP PMID:19131435

Genes annotated directly: enables, IBA (5):
- CG15236 (uncharacterized protein)
- CG6923 (uncharacterized protein)
- CG7029 (uncharacterized protein)
- orb (oo18 RNA-binding protein)
- Tis11 (Tis11 zinc finger protein)
